UGAGCCG
Arabidopsis thaliana, miEAA, miRBase Seed family mature

microRNAs (2):
- ath-miR171b-3p
- ath-miR171c-3p
